tRNA wobble position uridine thiolation
Arabidopsis thaliana, Gene Ontology annotations

The process in which a uridine residue at position 34 in the anticodon of a tRNA is post-transcriptionally thiolated at the C2 position. This process involves transfer of a sulfur from L-cysteine to position C2 by several steps.

Identifier: GO:0002143
Synonyms: tRNA wobble uridine thiolation; wobble position s2U biosynthesis
Parent terms: is a tRNA wobble uridine modification; is a tRNA thio-modification
Aspect: biological process
Evidence codes: IBA biological aspect of ancestor; IEA electronic annotation

Genes annotated directly (1):
- CNX5 (co-factor for nitrate, reductase and xanthine dehydrogenase 5): involved in, IEA

Genes annotated directly: involved in, IBA (5):
ROL5, RDH2, MST1, AT1G76170, AT4G35910
